GOSERELIN
Homo sapiens, Harmonizome dataset DGIdb Drug Targets 2026

Link: https://dgidb.org/results?searchType=drug&searchTerms=GOSERELIN
Set type: drug
Association: protein-drug associations by data aggregation and curation
Measurement: association by data aggregation

Genes (8):
- MYOD1 (myogenic differentiation 1)
- LHCGR (luteinizing hormone/choriogonadotropin receptor)
- GNRH1 (gonadotropin releasing hormone 1)
- PGR (progesterone receptor)
- SLCO1B1 (solute carrier organic anion transporter family member 1B1)
- GNRHR (gonadotropin releasing hormone receptor)
- ESR2 (estrogen receptor 2)
- ESR1 (estrogen receptor 1)
